Structure: somatic muscle
Species: Drosophila melanogaster
Database: Alliance of Genome Resources curated wild-type expression
Description: A multicellular structure made of one or several myofibers associated with tendon cells that attach the myofiber(s) to the exoskeleton or other organs.
Identifier: FBbt:00058111
Parent terms: is a multicellular structure
Child terms with annotated genes: somatic muscle cell (874); tendon cell (20); posterior spiracle retractor muscle (1); larval somatic muscle (803); adult somatic muscle (122); tubular muscle (6); synchronous muscle (19); asynchronous muscle (15); embryonic somatic muscle (38)
Further genes annotated only to more specific terms: 887

Genes expressed here (2):
- jhamt (juvenile hormone acid methyltransferase): (embryonic stage, RNA in situ) PMID:22115527
- Zasp52 (Z band alternatively spliced PDZ-motif protein 52): (embryonic stage 17, RNA in situ) PMID:18166658
